Organism: Pseudomonas aeruginosa PAO1
Source: Gene Ontology annotations
Aspect: molecular function
Evidence codes: IBA biological aspect of ancestor

Genes annotated directly (2):
- PA0220: enables, IBA
- PA1485 (amino acid permease): enables, IBA

Further genes annotated to more specific terms (16):
- braB
- braD
- braF (ABC transporter ATP-binding protein)
- braZ (branched-chain amino acid transport system 3 carrier protein)
- PA0313 (L-cysteine ABC transporter protein YecS)
- PA1257
- PA1258 (ABC transporter permease)
- PA1360 (hypothetical protein)
- PA2350 (methionine ABC transporter ATP-binding protein)
- PA4757 (leucine export protein LeuE)
- PA4910 (ABC transporter ATP-binding protein)
- PA4912
- PA5075 (ABC transporter permease)
- PA5249 (hypothetical protein)
- PA5503 (ABC transporter ATP-binding protein)
- putP (sodium/proline symporter PutP)

GO term: L-amino acid transmembrane transporter activity
Enables the transfer of an L-amino acid from one side of a membrane to the other. L-amino acids are the L-enantiomers of amino acids.
Identifier: GO:0015179
Parent terms: is a amino acid transmembrane transporter activity; is a carboxylic acid transmembrane transporter activity
Child terms with annotated genes: L-valine transmembrane transporter activity (6); L-cystine transmembrane transporter activity (3); L-glutamine transmembrane transporter activity (1); L-isoleucine transmembrane transporter activity (6); L-leucine transmembrane transporter activity (5); L-methionine transmembrane transporter activity (2); L-phenylalanine transmembrane transporter activity (4); L-proline transmembrane transporter activity (1); L-threonine transmembrane transporter activity (1); L-amino acid efflux transmembrane transporter activity (1); L-homoserine transmembrane transporter activity (1)
